Disease: autosomal recessive dyskeratosis congenita 1
Species: Mus musculus
Database: Alliance of Genome Resources disease annotations
Description: A dyskeratosis congenita that has material basis in an autosomal recessive mutation of the NOLA3 gene on chromosome 15q14.
Identifier: DOID:0070015
Synonyms: DKCB1
Parent terms: is a Autosomal Recessive Dyskeratosis Congenita
Evidence codes: IEA electronic annotation

Associated genes (1):
- Nop10 (NOP10 ribonucleoprotein): implicated via orthology, IEA based on NOP10 (Hsa)
